SLK/STK10 kinase family
Homo sapiens, HGNC gene groups

SLK (STE20 like kinase) and STK10 (serine/threonine kinase 10) are closely related kinases whose enzymatic activity is linked to the regulation of ezrin, radixin, and moesin function and to the regulation of lymphocyte migration and the cell cycle. References: PMID:34463505.

Identifier: HGNC group 3690
Parent terms: subgroup of Germinal centre like kinase family

Members (2):
- SLK (STE20 like kinase)
- STK10 (serine/threonine kinase 10)
